Set: 3p- syndrome
Species: Homo sapiens
Database: Enrichr library Jensen DISEASES
Set type: genes associated with a disease
Resource: http://diseases.jensenlab.org/

Genes (18):
- ARC (activity regulated cytoskeleton associated protein)
- ATP2B2 (ATPase plasma membrane Ca2+ transporting 2)
- ATP2B4 (ATPase plasma membrane Ca2+ transporting 4)
- CA2 (carbonic anhydrase 2)
- CAV3 (caveolin 3)
- CNTN4 (contactin 4)
- CRBN (cereblon)
- FBLN2 (fibulin 2)
- ITPR1 (inositol 1,4,5-trisphosphate receptor type 1)
- LRCH4 (leucine rich repeats and calponin homology domain containing 4)
- LRRN1 (leucine rich repeat neuronal 1)
- OXTR (oxytocin receptor)
- PRINS (psoriasis associated non-protein coding RNA induced by stress)
- PTER (phosphotriesterase related)
- SEC13 (SEC13 homolog, nuclear pore and COPII component)
- SLC6A6 (solute carrier family 6 member 6)
- SRGAP2 (SLIT-ROBO Rho GTPase activating protein 2)
- SRGAP3 (SLIT-ROBO Rho GTPase activating protein 3)
